# RFX5 (part 4 of 4)

Organism: Homo sapiens
Source: Harmonizome dataset ENCODE Transcription Factor Targets
Set type: transcription factor
Association: target gene-transcription factor associations by binding of transcription factor near transcription start site of gene
Measurement: transcription factor DNA-binding by ChIP-seq

regulatory factor X, 5 (influences HLA class II expression). A lack of MHC-II expression results in a severe immunodeficiency syndrome called MHC-II deficiency, or the bare lymphocyte syndrome (BLS; MIM 209920). At least 4 complementation groups have been identified in B-cell lines established from patients with BLS. The molecular defects in complementation groups B, C, and D all lead to a deficiency in RFX, a nuclear protein complex that binds to the X box of MHC-II promoters. The lack of RFX binding activity in complementation group C results from mutations in the RFX5 gene encoding the 75-kD subunit of RFX (Steimle et al., 1995). RFX5 is the fifth member of the growing family of DNA-binding proteins sharing a novel and highly characteristic DNA-binding domain called the RFX motif. Multiple alternatively spliced transcript variants have been found but the full-length natures of only two have been determined. [provided by RefSeq, Jul 2008] (NCBI Entrez Gene Database, 5993)

Genes, continued:
PTGS2 SERF2-C15ORF63 ELAC2 DDX27 NOC4L MAP2K1 RPLP0 PSMG1 ACAT1 PHF2 RRP7BP ALOX5 NDFIP1 C3orf52 PPAN DNAL4 BLOC1S1 NCOA4 MAP3K9 PLEKHN1 LOC100506474 RABGAP1L DDX6 CCDC137 APAF1
MBOAT1 MIR4435-1 PNPO LYPD2 CTCF BLOC1S2 EIF4E NECTIN2 DPM1 LMO4 COL9A3 TRMO ATL2 PIEZO1 OST4 MAP3K3 RLIG1 C9orf72 SAMHD1 MIR3649 ASB2 ATRIP SAMD1 PRPSAP2 LAP3
CEP192 ITGA6 MIR9-1 CHUK SCG3 RASL10B LOC100288846 LSP1 IL2RG PCMT1 EIF3J RIMOC1 KCNE1 CTDSPL DHX30 HPCAL1 FIBCD1 MIR564 MIR193B EYA1 HPCAL4 GSPT2 CFAP53 IFFO2 FZD5
MIR4750 ADAT3 PTGR2 H3C8 PHGDH LOC100129046 PAX2 MAP3K11 GJD3 CD36 EEF1D CST9 GPC1 CTNNAL1 CCDC43 IFITM2 KHNYN AMZ2 LEPR MRPL34 FGFR1OP2 KCTD18 ATG13 PGAM1 NCR3LG1
IRGQ KPNA4 RPL21P28 MIR22HG RAB40B AFMID ORM1 IQUB HMGCL RIMS3 COPB1 PLIN1 DCLRE1A ACOT9 HAS2-AS1 ABRAXAS1 SBDSP1 PSEN1 RGL2 RNF2 PIGS LAMP2 SLC17A5 LRRC8C-DT MEX3D
CMTM2 CLIP1 FUT8 OTUD1 OSBPL2 PNMA8A LINC00261 MAPK7 EMC4 BLOC1S3 DIRAS1 FLAD1 RFTN1 FAHD1 CSNK2A2 POLH HEBP2 HRAS RLF PUS10 RAD52 C1orf116 PPIA DBIL5P CHMP4B
KLF7 FAM168A RCAN3AS EFCAB10 MYO6 RPS6KA2 KRT80 MYL5 COQ5 DCAF12 CD55 ABCB6 ANKRD1 RPRD1A HDAC7 FANCA ASB1 NINJ1 SERGEF MIR3666 ACTL7A DSCR4 BNIP3L RAB9A CDADC1
HNRNPUL1 ATP1A1-AS1 MIR658 MYH10 ARMC3 BCAN EPRS1 GATAD2B FIGLA SELENBP1 RAP1GAP C14orf132 SFMBT1 AKT2 EDN1 CHMP1B COPS4 EIF3L DIRAS3 CRBN BCL3 MARCHF9 LY75 FBN1 CEP78
NRROS LOC100288911 DAPK3 PCNX2 RWDD4 RUSC2 FLNB CDC42 CLDN6 ERGIC3 GTF3C3 ESS2 RGPD5 FAM131A OR2L13 SIK3 KLRD1 KIF20B MBTPS2 HSPB8 ARPIN LRIG1 SIT1 LOC644145 KIAA2013
LINC00235 AP5S1 CARMIL1 ESPL1 HACD1 ABCD4 LRRC47 ATP11B SLC67A2 PCDHGC3 PCDHGB3 MBOAT2 FEM1C PLXNB1 MMACHC C16orf54 PPRC1 EPSTI1 CCT6A3P NDUFA6 CLDN16 GFPT1 CBX4 RASSF8 C1RL-AS1
COG5 GABARAPL1 MTERF4 NKAIN3 IZUMO4 PDLIM1 LOC440434 RCSD1 CARD8 LMAN2L MCMBP NHLRC2 KIF3A RALGAPB S100PBP P3H4 NCS1 YWHAH-AS1 PPME1 PSMB3 DNAAF4-CCPG1 NOA1 RAB4A GRIPAP1 FKBPL
HYPK PPIG CAST RAPGEF4 AGBL2 PIK3CG CWC22 LOC100132111 NUP155 MRPL42 NLN SH2D4A MRPL30 MIR130B HLCS PTRHD1 ADCY8 OPN3 ABLIM2 OTULINL LGALS14 NT5E CLN8 NNMT N4BP1
KNDC1 NAPRT EVI5L MAP2K6 C20orf204 NUBPL FIGN COL19A1 ADGRF2P ABCB7 OSTF1 CLK1 GHSR NCOA7 LOC399815 PRKRA RSF1 EIF2AK3 HMX1 NFKB1 LLPH OVCA2 MIR376B METTL3 LINC00163
KLHDC8B PTGER4 EPHA3 MBD5 APRT GPAT4 KDM2A MOGAT3 GPR119 SESTD1 MGC16275 MIR3677 DPF2 CINP DUS4L CNPY3 SGTA GRB14 LARP1 FHOD1 LDLR MLF1 ARL13A RAF1 LOC100505715
COL12A1 LAMB2 NAA20 PNPLA7 SIGMAR1 G3BP1 CLCF1 ATM ECH1 CEP135 NR2F1 ERCC3 LENEP H2AC15 GPR19 ANKRD28 SEMA3B MTRF1 NXPH3 IRF5 NONO ASPSCR1 CHKA KIAA1191 DHDDS
RBM48 MED26 LINC02909 MBTD1 LYSMD4 CGB2 GORASP2 OSR1 DHODH ECD S1PR4 DYNLRB1 IDH1 PROM1 MAT2A PLEKHM3 MIR1253 SETD9 SAP25 RAB11FIP2 GNB4 IP6K2 MMRN2 KDM5C DNAAF8
PERM1 MESP2 CDC42EP2 RPS6KA5 MIDEAS PTPRE OSBPL3 LOC100128531 INPP1 DIPK1A MIR542 RNF114 SKP2 RPL19 CTSA MIR3973 FRMD6-AS1 CRIP3 DUSP14 PPP1R36 CYP20A1 DNAJC9-AS1 LRP12 COPS3 DNAJB2
DENND6A GATA4 MYL6 HSD17B7P2 GPR142 MIR4707 GFM1 GBF1 RDM1 PLEKHA5 CATIP KBTBD6 SCAPER MALL MLLT10P1 PBX3 MIR936 PYGM H2AZ1 RPL7L1 OSBPL8 NSG1 AZIN2 CEBPB HEMK1
CCNC PRR20C GJC3 MBNL3 ABHD17B IWS1 BPHL PTPRM NUDT12 PCDHAC1 MIR4663 OMP FBXL6 ALDH1L1 EIF2AK1 IL27RA NAGS RNASEH2A CXCL10 PRKD3 E4F1 AIDA LARGE2 MECOM BRMS1L
ASGR1 DIAPH3 ECHDC1 ARL6IP6 DIXDC1 ING3 GPX4 BTAF1 BRCA2 MAP2K3 EEF1AKMT2 INTS6L CEMP1 LRRC8A SETMAR FAM241A SEC14L1 SHARPIN ATAD2 BCL2L11 LNPK FAM86C1P OLFM4 FAM174A FBXL22
ORAI1 PPP3R1 INO80C CCDC28A PPIL2 CLDN24 GXYLT2 B3GNT5 ATP8B2 DELE1 CHMP4C GTF2H2C_2 ORM2 NIPAL3 ARF6 RASSF5 HAPLN3 SETBP1 CMAS KTI12 CNOT10 FANCM LOC392232 RAB13 ACSL1
ATP6V0E1 POGLUT2 MIR1181 RNF223 DICER1-AS1 SACM1L NBPF1 APOBEC3H AKR1E2 ERCC1 MRPS31 ATG3 HNRNPF LOC441204 GDAP1L1 LRP8 GOLGA8B CWF19L1 MIR769 CSNK1G2 KIF13A MTHFSD FLJ40194 ATRX NFE2L1
RAB10 ELMOD2 LIX1 PITPNM3 DNAJB4 MCAM GTF3A NEK6 MTMR3 NOLC1 HEATR3 POLR3A RAB5B CDIPT LINC03033 HDAC5 SEC14L5 DNAJC25 SEC13 DTWD2 CTTN SGCZ PASK EAF1 NOL8
MAK PIGB DPH7 KCNG3 GOLPH3 AK4 ACTL6B C20orf144 IDI1 NCALD SCN5A PHTF1 NUP133 SACK1H FAM114A1 CD244 NIPSNAP2 CLDN1 FLT3LG RANBP10 EGR3 OGFOD1 DNAI7 NDUFC2 CIB4
CFD PFN1 MIMS1 H1-0 GLRX2 ERMP1 RPL7A MIR4787 FKBP3 DHPS DOP1A GCH1 NPHP3-ACAD11 DNAJC17 DNASE1 SIL1 MSX2 GPC3 SEPT5-GP1BB METTL25 RAMP1 CCDC9B PIGU IL33R MTM1
ACSS3 MIR378D2 PARP2 ENTREP1 PARL PRDM1 BTN2A1 SNHG28 MAPDA LRRC45 KLHL10 NSFL1C LOC440028 CHMP5 CALHM1 MRPL4 LETMD1 ACBD6 C18orf54 LHX2 CARM1 MIR376A1 CTR9 PAK6 PRICKLE4
DUSP13B MRPL51 ENGASE DPYSL5 EIF4B CCNI CRLF3 APP CASP7 EIF2B1 IL17RC MIR675 PIR-FIGF SCCPDH EFCAB7 IFT122 GPATCH11 PIH1D1 CBX1 FSBP CFAP20 N4BP2 RPS20 CFP RGS9
RBP4 RNASEK-C17orf49 RHEX PRR5L EVC2 CLCN3 ICE1 GYPC SERPINE2 NLRX1 PRPF19 LANCL2 FOXB1 LRG1 NOL9 ADRM1 CCDC174 KIF23 L1CAM NEDD9 VSIR NSUN6 RNF135 FAM53C STUM
PCTP MED6 LINC01011 MIR142 CREBRF ADAT1 NPY4R DAPK2 BMS1 RMND5A MCCC2 MAP2 HSD11B2 S100A1 PTPRK ORAI3 RITA1 MIA2 BRF2 CRISP2 MIR3131 DDX11 KCNJ11 ALDH3A2 PABPN1
MIR16-2 KCNK1 FAM161A DSCC1 ARMC10 PHOSPHO1 MTERF1 CHRNA9 PP12613 ATP8A1 OGDHL PSMD5 LMBR1L AKAP8 EPS8 HMGCR KRT17 AHR FRA10AC1 BRAP USF3 GSK3A SETD3 ARHGAP33 MMEL1
POC1B-GALNT4 NUDT16 GAK LOC100129083 GIMAP8 DZIP1 RTCA PEAK1 EEF2KMT H2AC4 KLRC4-KLRK1 RHPN1 REXO1 DNASE1L2 SEC14L4 MIR507 BARD1 CEP57L1 ABHD8 POFUT1 KCNB1 MIGA1 MARS2 MZT1 DENND1C
LINC01588 NUCKS1 PIN1 DCDC1 ASB6 MIR504 EFHC1 ONECUT2 CTSD BLOC1S5-TXNDC5 ABI2 DYNC2LI1 CTBP1 EDA MBD2 SLC66A2 BRIX1 ADAM10 LYPD6 ESAM MIR7-3HG RP9P HNRNPA1L2 NEK7 NUP210
PLCG1 HEXIM1 PDK4 ANKZF1 RHOJ FZD10 ABHD6 LRRC8D CASK HCN4 NCAPH DDX12P EIF2S3 RP1L1 BCL11B PPP1R8 HOATZ PRORP RMI2 IDO1 RAP2B PHF21A IQCB1 METAP2 CCR8
FRG1 NXT1 BCL7C LXN IRF2BP1 CSNK1A1 MIR4258 AKT1 NUDCD1 LDLRAD1 HAAO DYRK1B IL7 PAXBP1 ATG5 BYSL RBSN NIF3L1 H3C11 HSPB9 CEBPE CDC20B FAM81A PSIP1 COIL
NPRL2 PPP3CA HYAL2 ERMARD EIF4A3 DHCR24 MADD ORC6 C1orf174 MRPL43 GPR156 PRPS2 DNAJC6 FLJ37035 GPR176 HOXC9 BBS12 TLCD3B COPB2 RP2 MYL12B MIR365A CNOT11 CRYBG1 MRI1
DNAJC30 CNTRL KLHL30 HECA SEPTIN6 HHATL DCUN1D4 MTIF3 RIOK1 H2BC20P GUCA2B RUNDC3B MIER1 DRG2 DRAP1 CCDC51 MIR646HG ADK ADAMTS20 CCDC107 QSOX1 RASSF9 FITM2 CTBP1-DT CNOT3
PARP16 GEMIN8P4 MC1R CUEDC1 AACS MERTK OIP5-AS1 KLHL21 COPS5 RPS14 PPTC7 ERRFI1 INKA2 ANKRD30BL ICOSLG PDGFD NAPEPLD GRB10 LINC01559 SH3BGRL CALB1 CDKL2 NR6A1 C9orf78 DNMBP
HTT-AS LOC389765 DISC1 IL13RA2 KRTAP5-1 LOC100505622 LRRC28 ATP5F1E CCDC77 BRI3BP DOCK5 MPHOSPH6 DNM1L DDIT4 ALKBH1 RPL10 NFKBIB INA MIR2392 CD164 CLVS1 TMEM94 LOC100132352 LOC100128076 RAB21
MANSC1 CCDC184 LENG8 LY86 PDP1 GDE1 CAMKK2 CLDND1 MIR629 GOLGA2P5 PLEK LMOD3 MARCHF4 BRD4 FILIP1 DNAJB5 SPACDR KIAA1549 BMP8B FAT4 MYG1 EZR NCKIPSD PPP6R3 RBM15B
LINC00574 OAZ2 MLXIPL MAP7D1 S100A13 KIF27 ABT1 PDHB CITED4 PTK2B FAM114A2 LONP1 EIF4EBP1 ATG101 FST HLX NEU4 LIG3 SERPINB6 GABRE SH3BP2 GNE MIR196A1 SIN3B TIMM29
ELL FMO4 HERC1 SAV1 RNASEK HOXB2 MIR3184 RBM27 ASTE1 MIR4716 NMNAT1 KHDRBS3 EIF1AX RNF123 NQO2 RPL37A HSD17B4 ELAPOR1 AK8 NEK8 LRRD1 POLR3K PPP2R1A RPS6 NAV2-AS4
GLT8D1 RIPOR3 COMMD10 ENG ENOX2 CALR AKIP1 HBS1L MTRR PEX12 CHRAC1 CYTH4 CNIH4 NFATC2IP PDIA3 CATSPERD BBS1 PEX6 ATG2A KLF5 ORC2 SIRT4 RASGEF1B GRB2 SH3RF1
MRPL58 MSL3B ACADSB CNOT9 COP1 DAD1 DTD2 NCAPD2 PLK2 HAX1 ICE2 KHDC4 HYAL3 ACTR1B PARPBP DYNLL2 DLX2 NR4A3 ALPL ARID5B PRR7 DMAP1 ADAMTS5 GPAT3 LOC730159
ENPP3 RUFY2 PRKCZ CHD1L NOP53 CSGALNACT2 RAP1A MRPS34 BORCS7-ASMT KLHL42 SAMM50 RCC2 GLYR1 INCENP GPAA1 CLIC3 HELQ HOXA7 AP1S1 NAF1 POLI RCBTB1 GLDC KIF1B IL18
KPNA5 ITM2B CDK7 NXNL2 AHSA1 NAPB CCDC78 HCFC1 GNPTAB ANG PMM2 FKBP14 ALOX12B RBM23 ATP5MG DIP2C-AS1 ANKRD22 ADGRG3 ANAPC5 MUC5B FGF18 CLPP CLUL1 NFYA MAST1
IRF2BPL LINC00479 GARIN5A NPR1 PEX26 CFAP210 FLJ13224 CDK5R2 EPN3 CARMIL2 CD72 MCM10 MFSD2B LOC439994 MIR346 PTPN21 ACER2 PSMG2 DKC1 LOC100505666 PPFIA3 SGPP1 MELTF-AS1 PSMD8 EIF4EBP2
CDC25B H2BC17 GTSF1L PDLIM4 FAAP24 GALK1 B4GALT2 JPX FZD9 FRY MANBAL G0S2 MEG3 CDS2 MKNK1 LRRC3 GIN1 CDC37 PYCR2 FGF2 MAPK13 PLPPR1 REEP1 PHYKPL HOXA5
DCXR ICAM4 IGFALS MTMR14 IQGAP2 CCNA1 ARSB DRC3 AQP3 PABPC1L OR10V1 NECAP2 NIP7 POLE4 MIR330 PKP3 NFIL3 CEP164 ERC1 GDPD1 LDHAL6B FAT2 KNCN DRD5 PAM16
CNTROB GPR108 FAM110A ESCO1 GORAB EIF2B4 MIR4287 CLDN25 DPM3 EOLA2 PPP1R12B PKM ACAP3 RUFY4 PAXBP1-AS1 MAB21L3 PAK1 BRWD1 INTS6 CILK1 MIR4736 BNIP1 CCT4 MIR3687-1 ACADL
GAST ANKRD36B SETDB1 FGL1 C10orf67 PARP11 DENND2C CSNK1D NCF2 MPZL2 MTMR6 RNU12 DPY19L4 FBXO48 DCTN6 CDCA4 C1orf35 MIR4668 ELAVL3 AIM2 HMGN5 APOE CCNA2 NIPA1 AIF1L
RASSF6 ATL1 PRIMPOL NHP2 EPAS1 KIF17 PIDD1 KRT84 EDAR B4GALT5 RAB11FIP3 RNASE4 ATP8B3 MPI CDK19 MGAT4B ASPHD1 FBXO22 NRF1 RRP1 EIF2A CSF3 CACNG3 COG2 GINM1
ANXA2P2 MIR4522 GGN ABHD15 B3GLCT AGBL5 ARL6IP5 ANTXR2 ANKRD34A DLGAP5 REL MRPS12 RFPL4B ASL HNRNPL HECTD4 MAPK1 BCAS2 AIG1 CALML4 SBDS ERCC2 NPRL3 ABCG1 CDK4
PSORS1C2 MTFP1 DDX55 RPS15 CD47 SH2B2 GSS RAB3C CNTFR SLC12A2 CMSS1 CTSO CERS2 METTL2A DR1 SIK2 KDELR3 RMDN1 PPM1F MTBP KRTAP9-8 NMRK1 ADCY10 PARP10 RMP64
LAS1L LURAP1L AADAT MIR4288 HM13 RUMY1 ATXN2L RBL2 CCL22 COA6 DIS3 DUS1L PTPN18 PKDCC GSK3B ADNP2 OR5T3 OGFOD2 CRYBB2P1 BANP BAMBI RADX MYO5B PNPLA2 PACRG
DBN1 FSIP1 MTARC2 ORMDL1 EMP3 KLHDC9 SH3RF3 MED14 KDELR1 MEAF6 HS2ST1 FNTB ANKRD20A11P NUP210P1 CTNNBIP1 PLAC8 LIMA1 PPP1R15A KLC1 FAM219B MFSD1 ADGRF3 KIFC2 CARINH PAICS
C5AR1 PMS2 KLHDC3 NOXA1 MIR3187 SECTM1 HDGFL2 CSRNP1 RNH1 CAB39 ASPHD2 ANKRD18A PSD3 RPS27L EPM2AIP1 OR13J1 DHX8 NOL7 EIF2B5 DUSP19 MIR4468 NIPSNAP3B DNAJA3 RPTOR POLR2A
FOXQ1 CABLES2 ATP6V1F MAPK1IP1L POMT1 NCEH1 LRCH1 EFEMP2 PTGES PGS1 LRBA LYL1 LOXL2 MAN2B1 DNAAF1 ATG4B MIR375 CIMAP1C PREX1 FAM201A CYTH2 NDUFAF8 DRAM1 NOB1 RDH10
MARCHF6 LARS2 CALHM2 MEA1 GTF2A1 CRIP2 RBM33 KCNN3 RALB CAPZB MIR648 DPP4 CENPM FKTN EFNB3 SKINT1L SLEAR PSMD9 RAB5C PDCD1 MSH2 MIR3936HG FOXN1 LZTFL1 PJVK
MIR4721 CHMP3 CTNS RPS19 SAMD4A CAPRIN2 N4BP2L2 NFIC FBXO30 HTT GMEB1 LSM10 KIDINS220 ALG1L1P NDUFA5 ACAD11 DPH1 EHD4 GREB1 MIR4741 BIRC5 CIRSR DEGS1 MNX1 MIR320B1
KAT6B FKBP8 CDCP1 FN3KRP IPO4 CSPG5 SAPCD2 HOMER1 PCDHB8 GZF1 AKTIP SACK1E L3MBTL1 ERP44 NEAT1 COX10 TENT5B CNTNAP2 CREB3L4 RAB5A LGMN CBFA2T2 IFT46 ATP6V1C1 PCBP1-AS1
INTS11 GANAB LRIG3 KAT8 MDN1 FKRP CXCL11 PNISR FAIM NUDT18 CHSY1 PALM2AKAP2 COQ9 CCDC71 KLF1 CPVL NFATC2 LINC00304 MIR4488 MLEC PPIB CDK20 ADPRS MAP1LC3B PAIP1
PSMG3 HEMGN FAAH2 FABP3 PDCD11 WASHC3 MRFAP1 C16orf95 IL21R SAR1A ATP6AP1 MIR4739 GPATCH1 REXO2 C6orf89 ABHD14B PIM3 ATP10D LYRM2 LOC100130987 GGA2 KLHL32 LPA EIF2S1 RASA2
MTSS1 KLF4 CHST12 RNASEH1 CHST14 LDLRAD4 DHX40 RPL28 DNAH3 GMNC NCOA5 FUT2BP EIF2D LOC148709 EIF3B EDEM1 BIVM CHRM4 ANO5 COPS8 MIR3177 CRB2 NCSTN GPN2 HYDIN
DIAPH1 IFT88 GTF2F2 ADH1B ATP6V1E1 GDAP1 LANCL1 SAMD9L RECQL4 SDHA HNRNPA1P10 ANKRD12 COX18 LYRM9 IRAK4 PDIK1L AGAP3 PPARD PPP1CA RBCK1 RAD51C EEF1E1 VIRMA CYP4F12 EFCAB12
COQ10A MGME1 RECK DECR2 AZIN1 MSANTD4 ARID1B EMP1 C12orf42 MIR9-2HG HEBP1 PUM3 LOC100288748 C8orf82 BLMH GTF3C4 RPN1 OBI1 KPNA3 SEPTIN1 PCYT1A CEBPA FKBP11 LZTR1 MIR17
KIF15 DDX49 DNAJC19 RPL32P3 LOC93622 NEO1 RGS14 ICAM5 ARID4A MAN1B1 NDUFAF3 CFAP161 GALNT6 HDHD2 MIR3646 MYOM1 SERF2 DDX18 PSMC6 MRPS11 HMCN1 PKMYT1 PHF20 LOC100133315 CRIP1
RNF34 DOLK COX11 HK2 KMO C19orf12 NCK1 BRSK2 GDAP2 RBKS INIP DMBT1 CHD1 HEPACAM PAFAH1B1 PHAX PDCD2 CREBL2 CRISPLD2 KIF13B SDF2 HSF1 PINX1 FTH1 SGO2
RIOX2 CCDC169-SOHLH2 H2AC12 AGPAT3 SFR1 ITGAL BCAR1 CCDC82 LTB4R2 MFSD8 CFLAR CCDC159 KBTBD3 ACOT12 RNF38 HRK RTN3 CLSTN3 CCNG1 IKZF5 PARD3 BCL11A ADPRH ARL2BP DENND10P1
P3H2 AK2 GEMIN6 ABCC4 EIF2AK4 NBPF3 LRRN4 DECR1 KIF26A BICD1 MIR1-2 MCM6 IFT22 NEDD4 H2BC12 LOC152225 MROH6 ERMN MED17 LRP5 DNAH11 GIGYF2 CBLB EFNA1 ANKRD13B
GGT1 ENTPD8 RPL39L SENP5 DBP SCAMP3 DNAAF2 EVC INTS5 NEIL1 MAP2K4 EHMT1 SLF2 MIR4442 RAB7A PROCR COMT DTX3L IQSEC1 HSPE1-MOB4 LOC100379224 LCA5L GPR135 KIF4A NDUFB6
RNPS1 PHF5A PLCG2 LOC284950 ATP13A2 SIRT1 NTMT1 AGTR1 APOB MIR3128 IFNGR1 DCAF16 RPP14 OXTR POLR1A MIR3663 IMP4 SIN3A NDUFA3 IFT38 CDK16 SLAMF1 ISCA1 PMF1 SF3A1
ETFB CHST9 GNAI2 ARHGAP45 RNF24 REC8 HOXC10 SHTN1 SH2B3 MITF PCP4 PGP PPP1R1B IFT20 GTPBP2 GCAT AP1B1 NSMF POLD2 CCNB1IP1 ARHGAP23 MRPL47 LOC339803 BGN PIF1
FHIP2A GRIN1 CAMKMT RFXANK PPP2R5B RBBP8 RFC5 SH3GL3 FCHO2 FAM117A DCTD INSM2 RHPN2 MLLT10 B4GALT3 NACA CD274 ABTB3 ILF2 DUSP5 KANK3 NDUFC1 MORN5 ESF1 PRPS1
LBH SDF2L1 KRTCAP2 RCBTB2 MLLT6 RPS6KB2 PSME2 AMN1 NEK2 ARCN1 CDKN2A BTBD8 CHD4 PHAF1 PTK7 HHIPL2 MIR107 DMAC2L ARRB1 PSMC2 MED23 ENTPD3-AS1 ENOX1 MIR770 OTULIN
NUDT15 LOC100130691 PRPF38A HSPA6 JUP LOC401324 GP6 ACO2 ADM2 B4GALNT1 MAP3K5 FAM135A RALY JOSD1 SACK1A COX7A2 NSMCE1 TRAPPC14 NYNRIN AMFR ACSS2 BANF1 HES3 BIRC7 ANKFY1
CENPA RNASEH2B ANKRD35 MIR3180-4 PAAF1 GATD3 NR4A2 CCDC186 CCZ1 CNPY1 SLC12A4 AVPR2 CDK2AP2 OSGIN2 DAPP1 RAB34 MAST2 MCM5 CMPK2 ARID1A CILP KCTD16 GNG4 INPP5J EBP
CANX ENSA FECH SLC49A4 PAPOLG SEM1 AFF4 SCO2 MAN2A2 MAPK6 HACD3 PRSS22 DPM2 ELOVL4 AP1S3 DTX3 PHF1 FCMR KRTAP9-2 BCDIN3D KLHL15 JAKMIP3 CISD1 FANCB DHRS4L1
C2CD2 NPHP3-AS1 ASNSD1 MTX3 RAET1G GCGR ATF6B GDF1 PTGFRN DENND11 ANKLE1 DUSP23 SHCBP1 KDM2B NGEF OGDH ISM2 MIR449B SEMA6C MIR3913-1 LRRC59 MIR574 POLD4 LOC729970 PLA2G2A
PADI3 NOTCH1 ACCS COL5A1 EMC8 REXO4 BBS9 EIF6 DLK2 CCSER1 HOXA4 ITGB5 ANKRD27 CMPK1 PIAS2 GUSBP4 EMP2 BLOC1S6 C15orf62 SEPTIN7P9 PHC3 P2RX5-TAX1BP3 AGO1 HOOK1 RSL24D1
GPR65 MOB3C PTER CLK4 ENY2 RPS23 AEBP2 DCUN1D5 NDUFA1 DNAJC15 GARRE1 C1orf74 DPP9 CLBA1 BDP1 ACOT7 NRARP GEMIN8 MIR130A CASC2 ODC1 NFU1 SERP1 PIMREG PRELID2
AOX1 FYTTD1 ARL16 FANCD2 KDM4A FADS1 PPP1R26 DNAJB9 MYH14 SLC12A6 PTCD3 SLA2 DDX21 PRIM1 KMT2D ENPP5 RGS9BP LIN7C MTTP NKX3-2 HAUS7 CDK5R1 ITPA BCL7B CYB5D2
DCHS2 FOXM1 BOK SAMD4B CEP162 EMC1 B3GALNT1 CSNK1G1 MIR3154 RIBC1 CCL20 LPGAT1 MON1A IL1B RND3 CHPF PHF7 HINT1 PER2 CHD9 RAB3IL1 CCL28 COPE POC1A PDZD8
RPL13A RPRD2 KLC3 LPCAT1 LY6S-AS1 KMT2C MIR2276 EPHX2 RPL36AL REEP3 DLEU2 PPP1CB SDK1 CMTM7 ADISSP GTF2E1 ATG4A CLEC6A GABARAPL2 RTL10 H2AC17 RAB32 GUCY1A1 CAMK2N1 CD38
ARRDC2 KIF2C LPCAT2 MDC1 RPS3A CMIP MYH11 TEPSIN GTPBP10 MYCBP2 PWP1 AMY2B LOC554206 PPP1R14C CYFIP1 DSP ORC5 MCRIP2 MIR4426 ADAM15 TEKTIP1 LINC00597 PPID HSPA8 DSG2
ANAPC10 MBTPS1 RC3H1 MATR3 SIX1 NUB1 XTBD1 MIR4479 SAMD9 DLX6 EFCAB13 CLMP FBXO43 CCDC157 PFN2 MED31 CENPV REST BTN3A1 MAP3K7CL RPN2 MIR1244-1 BICDL3P NOL11 ILRUN
DLD DOCK7 ELOVL2 TOGARAM1 SEH1L CLDN23 MIOS PRRC2C TOGARAM2 NFKBIL1 LOC554223 LLGL2 PATZ1 AHCYL1 ARMC7 CDHR3 APOBR ALKBH2 LAMTOR4 EMC10 DTWD1 C5orf46 DNMT3B C1QTNF6 HENMT1
RNF215 LOC154761 PIK3C2A PRR34 MAX MAU2 ING5 C3orf18 HSPA5 ESRP1 RPL34 CFL1P1 EEA1 CYP4F3 SLX9 POM121 NF1 NIT2 GOLGB1 NECTIN3 LGALS3BP DNPEP IMPA2 FAM241B CBX6
ENOSF1 ARMC5 MST1 LRR1 MYO5A FGF8 DHCR7 RAD50 HDDC3 PHLDA3 FSCN2 LIG1 DNA2 PIGT PPP6C CXCL16 SFXN4 CHPT1 HSBP1L1 AAMDC ADAMTS10 RAB3GAP1 TESMIN LYRM7 RASSF1
PIK3C3 C5orf24 GEM DPH3 NDUFV3 RAC3 ASXL1 CCDC120 EPC2 LDHC PGC ACP2 LOC100506178 DCBLD1 GALNT4 TRMT9B NISCH PDSS2 HSPA12A HPS3 GAN SEC14L2 RAPGEF5 H4C9 DCAF7
LOC648987 REEP6 MYO18A HOMER3 PPP1CC MIR3176 NFKBIE JARID2 DMXL2 H2BC4 LOC100506713 FGF11 GBA1 FGF5 PGPEP1 ATXN2 FAM171A2 KTN1 LOC389247 MIR3191 RPS9 DEPDC4 PABPC1 CDC20 CCDC150
SCN8A PLEK2 SAMD5 PRRG1 RELT HYI FBXW8 KANK1 H2AC21 B3GAT2 PFDN2 SLAIN2 MVK APIP PLCXD2 RNF113A KDM6A ADCY2 KRT15 LCLAT1 ERO1A CORO2A MIR1912 CENPT METTL2B
ARHGEF18 PRR13 PNKD HS3ST2 LAMB3 MSANTD1 CADM3 DNASE2 PECR CEP41 KHDRBS2 MED20 BRINP1 ATPAF1 IDS C12orf57 ARSJ FBLN7 MAP4K3 CEP104 C5orf63 ATG10 AMIGO1 ASCL1 ABCG5
PIGZ KIFAP3 RAB30 RTF1 MREG BBS4 RNGTT PRPF18 FSCN1 RASA4CP PSMA5 GDF11 NEURL3 ENO1 ARHGEF1 CAPNS1 NIT1 RAB37 C1S IGSF9 FOXC1 CA5B H2AC19 FXR2 MIR3714
NABP1 CITED2 EPCIP-AS1 GPT2 ANKRD53 MBD4 NCOR2 SGK2 SAMD12 DOK2 PCDHA10 MESP1 PDGFA NFYB METTL17 CPT2 HOXA10-HOXA9 DISP3 SHMT1 CACNA1F LINC00115 MIR126 CXXC1 RAMP2 HAUS3
PTPN3 ARFRP1 CST3 NOL4 C2orf68 MBNL1 EHD2 FAXDC2 SFPQ ALDH9A1 HBP1 CAMK4 RPS26 FAM219A SENP6 C12orf60 ARC CHRND NACC1 NDUFAF7 CA11 LINC00473 DYRK1A PRPF39 MIR599
HARS2 GTF3C1 CIC AMOTL2 EMC6 EMILIN2 KLHL27 GOLGA2 GPHA2 CDK6 RNF146 AP5Z1 DONSON HNRNPD GNMT RASEF COQ10B FEN1 CBX3P2 SHCBP1L MICU2 ADAMTS14 LONRF1 CDH15 IL2RB
ATP2A3 GARS1 ODR4 NF2 SIAH3 C16orf86 PLAGL2 PLEKHG6 RCOR2 MDH1B FAAP100 RWDD3 PPIC FCF1 C6orf62 DDX59 CA1 CLN5 SH3KBP1 ATL3 OPTN LOC100133091 POGLUT1 PSMD14 LOC145783
B3GALT6 MIRLET7D COQ6 EBAG9 RDX GPT EAF2 PDZK1 INPPL1 APPBP2 CPOX CSAG1 MIR376C SEZ6L2 GET4 FSTL3 ERH LINC00612 RAB11B RSU1 KCNN4 DPP7 HYKK ANKRA2 RABIF
INTS15 DNM2 CDKL1 FAM24B RNASET2 CCNE1 NAALAD2 CBY1 RNF13 FMNL1 NCAPG KLHL11 PJA1 ECEL1P2 CGN CECR2 SERTAD2 DDC RCE1 PIAS3 GINS1 MIR92B ADAMTS3 CDC14B GPER1
RGS5 ITIH3 ELF1 KCTD11 CDNF RBM12B-AS1 PLPP2 NFYC GUF1 MIR1224 CALCOCO1 ARL14 DCUN1D1 LOC645513 RPL9 MAP3K7 HAL ID1 LY75-CD302 CD44 PODXL2 APTX ALG6 DYM LSM5
FES GPAM C1orf198 MIR3615 KRTAP1-1 H2BC26 ARHGEF16 RNF6 COPS6 ARRDC4 MIR554 FUCA2 HTR3A CCDC25 EIF3H HCCS MLX SEPTIN9 MIR760 MC5R IBTK MN1 GAS6 ELFN2 C11orf91
ACOX3 OSR2 GJB2 C1orf220 KIRREL1 PABIR2 FGD4 NRGN APOM KCND2 MKRN1 MIR29A EEF2 KCTD9 RPGR HCG25 PIGO HDAC10 CANT1 FAM234A MATN3 MRPL23-AS1 GPRC5B PCDH20 PINK1
PSMC3 LRRIQ1 ARPC2 GSTT1 RBM11 ABCG2 GTF2IRD2B C1QC KLHL7 LINC00254 SCRN2 SKIDA1 AOPEP PARD6A MIR4757 SLC19A1 LOC283710 DAGLA HCFC2 CSNK2A1 MLH1 GAS2 ARF3 PLAG1 GTF3C5
MXRA7 KRT8 ALKBH6 ARIH2 CCNE2 RAB36 PBK ADGRV1 MIR193A CYTL1 RPGRIP1L RHEBL1 PKHD1L1 MYO18B MRM1 DIRAS2 MIR484 LLGL1 RESF1 H4C2 KIF24 AUH POLE3 DLL4 AHCYL2
BOLA3-DT BEST1 NPPC FGF19 IARS2 RBM22 PROSER2 ORC1 KDM1B G6PC3 PBXIP1 DPF3 ATP1A3 FOXF2 IL17RA NUMBL PTCD2 ANKRD17 DROSHA OAS3 RHBDD1 IL24 PGBD1 EPB41L5 CDK5RAP1
INSIG2 CAPN1 MCM4 CARD8-AS1 GNAI1 KIN CDK10 POLR3F BICD2 LOC100499194 SDSL DNAJA2 ALDH6A1 DNAJC24 PHC1 PITPNC1 MTHFS PGLYRP2 ADSS2 LOC100272217 PRDX6 CAVIN1 METTL26 RHOBTB1 PSME3
LOC646762 RNF138P1 ATPSCKMT RUVBL1 CCDC181 JUND PCDHGB4 RNFT2 DNAJC27-AS1

Link: http://www.ncbi.nlm.nih.gov/gene/5993
